regulation of retinoic acid receptor signaling pathway (GO:0048385)
Danio rerio, FishEnrichr library GO Biological Process 2018

Set type: genes annotated to a Gene Ontology biological process

Genes (12):
- zic2a (zic family member 2 (odd-paired homolog, Drosophila), a)
- tgif1 (TGFB-induced factor homeobox 1)
- zic2b (zic family member 2 (odd-paired homolog, Drosophila) b)
- crabp2a (cellular retinoic acid binding protein 2, a)
- dhrs3a (dehydrogenase/reductase 3a)
- dhrs3b (dehydrogenase/reductase 3b)
- cnot1 (CCR4-NOT transcription complex, subunit 1)
- wwtr1 (WW domain containing transcription regulator 1)
- foxc1a (forkhead box C1a)
- cyp26b1 (cytochrome P450 family 26 subfamily B member 1)
- aldh1a2 (aldehyde dehydrogenase 1 family, member A2)
- crabp2b (cellular retinoic acid binding protein 2, b)
